atrial heart septal defect 3
Drosophila melanogaster, Alliance of Genome Resources disease annotations

An atrial heart septal defect type 3 that has material basis in heterozygous mutation in the myosin heavy chain-6 gene (MYH6) on chromosome 14q12.

Identifier: DOID:0110108
Synonyms: ASD3; atrial septal defect 3
Parent terms: is a atrial heart septal defect; is a genetic disease
Evidence codes: IEA electronic annotation

Associated genes (1):
- Mhc (Myosin heavy chain): implicated via orthology, IEA based on MYH6 (Hsa)
